E2f4 (E2F transcription factor 4)
Mus musculus, ChIP-Atlas target genes

Method: ChIP-seq peaks within 1 kb of the transcription start site, averaged over public experiments; at most 1,000 genes are listed

Genes ranked by mean peak score (1000):
H2ax, E2f3, Kif20a, Brd8, Zfpl1, Cdca5, Pclaf, Kif2c, Mcm3, Iqgap3, Ltn1, Bub1, Nbr1, Brca1, Shcbp1, Usp5, Cdca3, Depdc1a, Ttk, Gins3, Espl1, Ppwd1, Cenpk, Ttf2, Incenp,
H3c8, Neil3, H3c15, H3c14, Mms22l, H2bc12, H2ac12, Cdc7, Birc5, Hjurp, A730008H23Rik, Msh5, Rrm2, Cenpf, Ahctf1, Mis18a, Diaph3, Parpbp, Nup37, Yme1l1, Mastl, Cenph, Fam76b, Cep57, Ndc80,
Cdca8, Airim, Ttc32, Ticrr, Lrrc49, Kctd9, Cdca2, H4c1, H3c1, Cmc2, Cenpn, Polq, Mtfr2, Plk1, Rrm1, Rhno1, Foxm1, Sgo1, Atad5, Cdk1, Gins2, Rad54b, Trip13, Brd9, Kif18b,
Mettl4, Mybl2, Dlgap5, Traip, Smc6, Gen1, Sass6, Shc1, Cks1b, Ctnna3, Hinfp, Rfc3, Cmss1, Slf1, 2210408I21Rik, Rfc4, Uhrf1, Haspin, Gmnn, Mad2l1, Clspn, Rpn2, Mroh8, Ckap5, Mcph1,
Nol8, Cenpp, Hikeshi, Poc1a, Prcp, Ddias, Nolc1, Vars1, D17H6S56E-5, Brip1, Cd2bp2, Palb2, Dctn5, Kbtbd6, Topbp1, Mki67, Sart3, Iscu, Ncapg2, Upf3a, H1f2, Alg8, Aurkb, Kif15, 1110059G10Rik,
Ect2, Tatdn3, Nsl1, Ankle1, H2bc11, H2ac11, Racgap1, Knl1, Zwilch, Rpl4, Lrr1, Rtel1, Cenpu, Xrcc2, Ptrhd1, Cenpo, Gtse1, Ccdc15, Cep152, Spdl1, Brca2, Cep128, Cdkn2d, Spc25, Snrnp25,
Nadk2, Map4k1, Eif3k, Tmem258, Fen1, C2cd5, Hmgb1, Atad2, Tyw1, Mars2, 1700066M21Rik, Haus6, Ing2, Hmgb2, Tnks, Zfp367, Stil, Matcap2, Anapc11, Alyref, Mis12, Derl2, Kif22, Casp8ap2, Tedc1,
Nop58, Prkdc, Mcm4, Trmt2a, Ranbp1, Tbc1d31, Zfp101, Ccnb2, Aspm, Snrnp48, Wdr62, Fam110a, Siah1b, Pbk, Kif20b, Timeless, Blm, Haus5, Tra2b, Ncaph, Iws1, Utp3, Rcc1, Timm50, Exosc6,
Pold3, Esco2, Rnaseh2b, Rmi2, H2az1, Oscp1, Depdc1b, Pcnt, Prc1, Rrs1, Mns1, Ncapd2, Mrpl51, Aunip, Bahcc1, Depdc5, Anln, Smc2, H2bc15, H2ac15, Lin9, Kif13b, Fbxo48, Nudt2, Kif24,
Dhx36, Recql4, Lrrc14, BC052040, Cox8a, Arhgap11a, Cep295, Zfp689, Myc, Mxd3, Lsm5, Srsf1, Mbd4, Ift122, Mcm5, Gle1, Top2a, Ube2c, Net1, Wrap53, Ube2s, Trp53, H4c14, Mamstr, Knstrn,
Nup133, Ipo11, Fancd2, Emc3, Shmt1, Dbr1, Rexo5, Eri2, Vps26b, Ncapd3, Zgrf1, Larp7, Pimreg, Fam90a1b, Apoo, Rad54l, Tmem129, Tacc3, Zswim9, Lig1, Cdt1, Cdc25a, 9430015G10Rik, Bard1, Asf1b,
Troap, Dcp2, Rsl1d1, Mdc1, Srgap2, Fam72a, Toe1, Mutyh, Prelid3b, Abhd10, Spc24, Rpusd1, Chtf18, Cdc25c, Med9, Melk, Sgo2a, Pxmp2, Pole, Kifc1, Kif23, Fanci, Tcf19, Cchcr1, Pcna,
Ctcf, Ckap2l, Rfc2, Elof1, Cdca7, Rtkn2, Mzt1, Bora, Ubxn6, Hdgfl2, Psmc3ip, Ctc1, Lsm2, Kifc5b, Arid3b, Ift27, Aaas, Mis18bp1, Fignl1, Cc2d1a, Brme1, Zfp472, Pim1, Ppp1r7, Pask,
Rpa2, Rad18, Fbxo5, Fancl, Rsrc2, Kntc1, Rad50, Ehmt1, Ncapg, Slbp, Nup214, Zcwpw1, Tuba1b, Smc4, Ift80, Sae1, Cenps, Cenpw, Siva1, Chek1, Pole3, 4933430I17Rik, Rbl1, Setd5, Saxo6,
Nuf2, Plaa, Yeats4, Bub1b, Cep192, Xpo5, Polh, Ppih, Recql, Golt1b, Tmpo, Ndc1, Clasp1, Cse1l, Fanca, Ppil1, Pias1, Hrob, Cep55, Pola2, Cenpe, Rpl3, Mnd1, Ier5, Suv39h1,
Slc9a5, Fhod1, Rfwd3, Ugp2, Nup107, Erdr1x, Tial1, Ska1, Tti1, Rprd1b, Hells, Ints7, Dtl, Primpol, Casp3, Hmbs, Mmut, Cenpq, Stk35, Dnmt1, Pgk1, Pdzd11, Kif4, Mtrr, Fastkd3,
Poln, Haus3, Wdr76, Mfap1a, Rad51, Rad51ap1, Ferry3, Nubp1, Nemp1, Hnrnpul1, Ccm2, Tcerg1, Wdhd1, Socs4, Usp37, Cnot9, Mettl18, BC055324, H2bc7, H2ac7, Cdc6, Nek2, Nup85, Sars2, Mrps12,
Xpc, Lsm3, Pou2f1, Mybl1, Ccna2, Msh2, Med18, Ccng2, Mrps18c, Helq, Vrk1, Ramac, Tube1, Fam229b, Btbd10, Rab8a, Haus4, Shmt2, B230219D22Rik, Lrrc51, Mcm6, Wee1, Mtf2, Nfatc2ip, Msmo1,
Fancm, Ccdc34, Oasl1, Mrpl27, Eme1, Mrnip, Alms1, Ube2t, Dek, Btbd8, Hmgxb4, Tcof1, Abcb6, Stn1, Ccsap, Tdp1, Efcab11, Cdkn3, D030056L22Rik, Wdr90, Rab5c, Kif11, Alg10, Fam111a, Ezh2,
Nup50, Fancc, Vps35, Orc6, Katnal2, Chlsn, Pds5b, Dclre1b, Ap4b1, Dsn1, Ppp1r16a, Hexim2, Rps20, A430005L14Rik, Commd9, Cherp, Mpdu1, Axdnd1, Sapcd2, Lin52, Aldh6a1, Smpd4, Eri1, H4c6, Zfp871,
Nasp, Gabpb2, Selenoh, Fadd, Prim2, Ier5l, H2bc22, H2ac22, Psmc4, Matn3, Psma2, Mrpl32, Trir, Prpf38a, Orc1, Tmem43, Chchd4, Ppat, Paics, Mto1, Dzip3, Cip2a, Ttll5, Erg28, Enkd1,
4933405L10Rik, Anapc15, Ubr4, Katnb1, P4hb, Ranbp3, Hnrnpab, Stmn1, Tex30, Oip5, Nusap1, Inip, Zfp934, Ska3, Mrpl57, Smc1a, Ribc1, Exo1, Mthfd1, Zfp180, Magoh, Tra2a, Tbccd1, Dnajb11, H2az2,
Zfp383, Cit, Top1, Cep72, Exosc2, Map1a, Gins4, Rnf168, Pom121, Faap24, Anp32e, Pabir2, Ndufb8, Slc75a1, Pcx, Hscb, Chek2, Ybx2, Ubald2, Hnrnpa3, Pmf1, Nutf2, Msh6, Stard6, 4930503L19Rik,
Uchl5, Ro60, Sec11c, Ccdc150, Ifrd2, Pagr1a, Pole2, Pars2, Ccnb1, Rapgef6, Nup155, Lmnb1, Ints3, Serbp1, Ercc6l, Polr2a, Rpusd2, Ubap2, Cdkn2a, Fkbp5, Pdk4, Pidd1, Tmco1, Trim27, Kif18a,
Ppil4, Etaa1, Gnb1l, Mospd2, Fancb, Tpx2, Prpf40a, Arl6ip6, Tubd1, Rps6kb1, Rad21, Znhit3, Scfd2, H3c3, Nudcd1, Eny2, E2f8, Fbxl20, Xrcc6, Desi1, Crtc1, Tedc2, Pola1, Zfand2a, Ckap2,
Pms2, Aimp2, Nsun6, Wdr45b, Xrcc1, Zfp808, Pole4, Dck, Dut, Cenpt, Sugp2, Armc6, Mcm7, Ap4m1, Smg5, Sack1d, Rnf26, Atl3, Map3k7, Tmub2, Sac3d1, Ncln, Rfc5, Gtf2b, Stag1,
Ddx11, Pex19, Rbm6, Cog6, Rdm1, Ccnf, Rad51b, Polr2m, Ssrp1, Tubgcp6, Tecpr2, Cinp, Trmt6, Mcm8, Lsm8, Cep112, Rfx1, Arhgap19, Crybg1, Cdc20, Ywhae, Hspa14, Cdnf, Vrk2, Nxt1,
Zfyve26, E2f2, Hnrnpa1, Cbx5, Nudcd2, Hmmr, Cnot6, Casp2, Rpp30, Tfdp1, Dscc1, Mcm2, Nudcd3, Slc25a40, Dbf4, Txnl4a, Naa12, Rad1, Brix1, Txn2, Wdr89, Rasal2, Cenpi, Hnrnpa2b1, Cbx3,
Cep135, Obi1, Znrd2, Cntrl, Gm3325, Kpna3, Zw10, Rps3a1, Atr, 1700065D16Rik, 2310057M21Rik, Ccdc14, Tmem143, Syngr4, Snx5, Mgme1, AW549877, Ccnyl1, Hat1, H1f5, Cdc34, Zfp512, Ccp110, Opa3, D3Ertd751e,
Asmt, Tcf3, Pigm, Pkn3, Pfas, Mtbp, Mrpl13, Rttn, Upf1, Umad1, Terf2, Rpa3, Mcm10, Tent5b, Gtpbp1, Slc37a2, Paqr4, Ndufs8, Top3a, Smcr8, Eif2s2, Lrrc45, Cenpx, Tmem63b, Mrpl14,
Tk1, Afmid, Rbm15, Slc25a10, Fam135a, Rad9a, Tfb1m, Rab35, Gins1, Kxd1, Tmem170, E2f1, Rnaseh2c, Zmym1, Srrm1, Dynlt1f, Dynlt1c, Suz12, Wdpcp, Mdh1, H3c2, Ppp1ccb, Ppp1cc, Tcea1, Herc4,
Rnf141, Sprtn, Exoc8, Hspa8, Oard1, Nfya, Rfc1, Nsmce1, Gas2, Fancf, Zfp687, Serpinb6a, Ripk1, Hnrnpa0, Cdk5rap2, Rab3gap2, Srsf10, Dgcr8, Pdss1, Gemin6, Clcc1, Foxn2, Cox7c, Mepce, Hsp90aa1,
Pitpnb, Tmed5, Ccdc18, Tcp1, Mrpl18, Chaf1a, Zc3h8, Dhx9, Myo9b, Haus8, Rangap1, Nucks1, Mbd3, Pold1, Cdca4, Alkbh5, H4c11, Csrp1, Stat1, Cpap, Smyd4, Rpa1, Cenpa, Faim, Spg7,
Hltf, Adss, Tubg1, Retreg3, Gpank1, Csnk2b, Srpra, Foxred1, Utp23, Slc31a1, Fkbp15, Phf12, Dnajc4, Ipo9, Atp5mc2, Syne2, Ddx20, Stap2, Mpnd, Hmgb3, Kpnb1, Gpr19, Tinf2, Ercc6l2, Rer1,
Morn1, Tarbp2, Senp1, Pfkm, Tonsl, Xrcc4, Tmem167, Ift140, Cramp1, Man1b1, Rsrc1, Sf3b5, Xpo1, Ice2, Rbmx2, Haus1, Psma1, Kpna2, Cetn3, Zmynd19, Mmachc, Ccdc163, Nhlrc2, Dclre1a, Nup205,
Rfx2, Whr1, Dxo, Nup153, Xkr5, Mmaa, Mre11a, Ankrd49, Zfp81, Tsfm, Pak4, Atp5mf, Smg9, Med4, Vmp1, Ptrh2, Sesn1, Cep57l1, Vps13b, Tpd52l2, Sspn, Gtf3c2, Ddx39b, Trappc1, Cntrob,
2310033P09Rik, Ubr7, Gon7, Gm20604, Lsm6, Zfp511, Tubgcp2, Sdf4, B3galt6, Mrs2, Bag6, Esyt1, Nup62, Il4i1b, Atf5, Zfyve21, Xrcc3, Shq1, Cenpm, Dars2, Ap2b1, Klf11, Cds2, Slc3a2, Tm9sf1,
Irf2bp1, Npm1, Thap12, Cstf3, Tmem97, E2f7, Gid4, Spsb3, Nubp2, Rnf8, Mapk3, Ythdf3, H4c4, Zbtb41, Ttc41, Hsp90b1, Npat, Atm, Ptk2, Zfp560, Lbr, Msl3, Srsf4, Msh3, Dhfr,
Fam222a, Tdp2, Acot13, Ark2n, Dhx15, Raver1, Rmp64, Ccne1, Edc3, Lin54, Ralgapb, Gtf3c5, Cxcl10, Agfg2, Snu13, Exoc4, Trmo, Plekhg2, Tpm3, Ung, Fdft1, Dnajc9, Mrm1, Mageb3, Ctdspl2,
Ate1, Stx12, Hexim1, Slc25a14, Cdca7l, Tmed3, Cks2, Pkmyt1, Tbc1d15, Dhrs7b, Pomt1, Naa40, Gmcl1, Actn4, Eif1ad, Banf1, Slc25a27, Cyp39a1, Taf5, Kcnk5, Tex14, Saysd1, Eif1, Psmg2, Cep76
